microRNA family: miR-377-3p (seed UCACACA)
Species: Homo sapiens
Database: TargetScanHuman 8.0
Description: Members: hsa-miR-377-3p AUCACACAAAGGCAACUUUUGU
Method: default predictions from seed matches in 3' UTRs; a lower score predicts stronger repression

Cumulative weighted context++ score -0.4 or lower (59):
- AC068987.1
- ARMC8 (armadillo repeat containing 8)
- C1D (C1D nuclear receptor corepressor)
- C1orf216 (chromosome 1 open reading frame 216)
- C1orf50 (chromosome 1 open reading frame 50)
- C21orf91 (chromosome 21 open reading frame 91)
- C5orf24 (chromosome 5 open reading frame 24)
- C8orf44-SGK3 (C8orf44-SGK3 readthrough)
- CALHM4 (calcium homeostasis modulator family member 4)
- CARTPT (CART prepropeptide)
- CDKN1B (cyclin dependent kinase inhibitor 1B)
- CFTR (CF transmembrane conductance regulator)
- CLLU1 (chronic lymphocytic leukemia up-regulated 1)
- CRELD1 (CRELD disulfide isomerase 1)
- CUL1 (cullin 1)
- DCAF12 (DDB1 and CUL4 associated factor 12)
- DCP1A (decapping mRNA 1A)
- DKFZP779J2370
- EIF4ENIF1 (eukaryotic translation initiation factor 4E nuclear import factor 1)
- FBXO30 (F-box protein 30)
- FOXJ3 (forkhead box J3)
- H3-3A (H3.3 histone A)
- HS3ST5 (heparan sulfate-glucosamine 3-sulfotransferase 5)
- HUNK (hormonally up-regulated Neu-associated kinase)
- IRX3 (iroquois homeobox 3)
- ITGA6 (integrin subunit alpha 6)
- KAZN (kazrin, periplakin interacting protein)
- KLF7 (KLF transcription factor 7)
- LEMD3 (LEM domain containing 3)
- LHX9 (LIM homeobox 9)
- LMX1A (LIM homeobox transcription factor 1 alpha)
- MADD (MAP kinase activating death domain)
- MTF1 (metal regulatory transcription factor 1)
- NR6A1 (nuclear receptor subfamily 6 group A member 1)
- NRF1 (nuclear respiratory factor 1)
- NXPH2 (neurexophilin 2)
- OCLM
- OCLN (occludin)
- PDIA4 (protein disulfide isomerase family A member 4)
- PITX2 (paired like homeodomain 2)
- PNO1 (partner of NOB1 homolog)
- PNPLA2 (patatin like domain 2, triacylglycerol lipase)
- POC1B-GALNT4 (POC1B-GALNT4 readthrough)
- PRRT1 (proline rich transmembrane protein 1)
- PTMA (prothymosin alpha)
- PUM2 (pumilio RNA binding family member 2)
- RASSF8 (Ras association domain family member 8)
- RGMA (repulsive guidance molecule BMP co-receptor a)
- RNF144B (ring finger protein 144B)
- RNF38 (ring finger protein 38)
- SGK3 (serum/glucocorticoid regulated kinase family member 3)
- SLC36A1 (solute carrier family 36 member 1)
- SLC6A15 (solute carrier family 6 member 15)
- SLC6A19 (solute carrier family 6 member 19)
- STARD7 (StAR related lipid transfer domain containing 7)
- TMEM185B (transmembrane protein 185B)
- TMX1 (thioredoxin related transmembrane protein 1)
- TRAPPC2 (trafficking protein particle complex subunit 2)
- XIAP (X-linked inhibitor of apoptosis)

Score from -0.4 to -0.2 (176):
ACTR1A, ADAMTS5, ADARB1, AIFM1, AK2, AKAP6, ANAPC16, APEX1, ARHGAP29, ARHGEF10L, ARID4B, ATL2, ATP6V1G1, B4GALT6, BAZ2A, BCL2L1, C1QL3, C1R, C6orf62, C6orf89, CAMK2N2, CAMKV, CAMTA1, CCDC32, CCNT2,
CD274, CDON, CELF1, CENPV, CFAP418, COL13A1, CPEB1, CUL4A, DCP2, DELE1, DERL2, DIS3, DNAJB1, DNAJB9, DNAJC6, DOK6, DRAM1, E2F6, EMC7, EPB41, EPS15, ERGIC1, ERN1, ESRP1, FAM133B,
FBXO32, FUT8, GAD2, GALNT4, GAN, GNGT1, GPR85, GPRASP3, HAPSTR1, HEATR5A, HNRNPK, HOXC6, HOXD11, HSDL1, IKBKE-AS1, ILRUN, IPO5, ITCH, JAG1, KCNB1, KCTD10, KDM6B, KHDC4, KIF2A, KLHDC8A,
KLHL24, LASP1, LCOR, LHFPL2, LRP12, LRP8, MAP3K7, MARCHF3, MCTS1, MDP1, METAP1, MGAT5, MIP, MRFAP1, MSL1, MTFR1L, MVB12B, MXI1, MYCBP, NAA15, NCOA6, NECTIN4, NEK3, NELFA, NFATC2IP,
NKRF, NPTXR, NR3C1, NUP153, OPN3, OTULIN, OTX2, PCF11, PDE7A, PEX14, PHF6, PKIA, PLEKHB2, PPP3R1, PRKCD, PRKD1, PRPS1, PRR7, PSME3IP1, RABGAP1L, RBM18, RBMS1, RDX, REL, RIN2,
RNF115, RSBN1, SEC23IP, SELE, SERBP1, SFXN5, SGO1, SH2D4A, SHISAL1, SKAP2, SLC24A2, SLC35A1, SLC4A10, SLC6A8, SLTM, SRSF1, ST8SIA3, STK35, STOX2, STX16, SUMF1, SYT11, TAPT1, TCF15, TCF7L2,
TFCP2, TIMCC, TMED2, TMEM106B, TMEM132E-DT, TMUB2, TNS1, TRIP12, TSLIG3A, TTLL7, UBE2B, UBE2D2, UBE2H, UBP1, UBXN10, VGLL2, WDR37, WT1, XKR4, ZER1, ZFP36L1, ZFX, ZMAT3, ZNF148, ZNF428,
ZNF580

Score weaker than -0.2, or not scored (404):
PPARGC1A, DNAH5, TAFA1, FCHSD1, GDAP1L1, PXDN, MED13L, PTPRB, ACVR2B, SVOP, MYLK, RAB39B, FHDC1, THBS1, ELOVL6, LHX1, GSPT1, ARNT, CACNA2D1, EIF5B, MYOCD, GPR61, GATAD2A, SYT13, CCND3,
CPEB4, SMARCA5, ANKRD52, MSH3, GFI1, RBPMS, ZBTB8B, KCNA6, JAZF1, KDM5A, NOL8, RASL10B, JMJD1C, ENTPD4, GLG1, S1PR1, CAND1, GOSR1, INAFM1, FBXO40, ZBTB4, VSTM5, DIAPH2, DNAJC10, PLEKHH2,
ATP8A2, PLXNC1, GON7, EGR2, RPGRIP1L, ADRA2B, HP1BP3, ULK1, ARHGAP26, RNF150, FMN1, AASS, EXT2, BAZ2B, CA12, GPCPD1, RSPO1, NRK, ZDHHC14, AGO1, CNOT7, TMED7, NAPRT, PTGR3, UBE2K,
CERT1, PCDH10, NSD1, EP300, PMF1-BGLAP, BTBD7, BCAT1, TBL1X, PCDH12, DUSP6, PCDH11Y, RPS6KA3, ZRANB1, TMEM239, TANC2, USP15, ENPEP, MPRIP, COPS8, NRP2, GXYLT2, CD83, AHCY, NFE2L1, SSTR3,
KPNB1, DNAJB14, HIVEP3, KCTD12, UQCC1, MYORG, MAP1A, NCOA1, CDYL2, ST6GALNAC5, FOXK2, KCNN3, NBEA, CCDC6, CHD7, FAXC, KAT6A, RIPPLY1, PLPPR5, VPS18, DLGAP4, TEAD1, NFIB, NUS1, CHRM3,
TMEM179, LARS2, CCNK, RFX3, HSPA2, KCNK3, C2CD2L, PSKH1, NABP2, IGF1, PNRC1, MTMR3, ENAH, GRIA1, RANBP2, TM9SF3, BRD4, PYGO1, TSKU, CACNA1C, RTL10, VCPIP1, PHC1, RFC1, PURB,
ARK2C, CIAPIN1, P2RY2, ZEB2, TASOR, RP11-480I12.4, SCAI, PNP, NEDD4, GPR173, VEGFA, PIP5KL1, DPYSL5, RNF217, DNAJC28, TMEM132B, AAGAB, ZNF704, CCDC184, MBNL3, INHBA, EIF3A, OAZ2, GLYR1, CSE1L,
YPEL1, JCAD, UCN2, SPRED1, ABCA9, TIGD2, UBN2, RASA1, MBD2, MACROH2A1, PPP1R12A, GPR75, IKZF2, TMCC3, SRGAP2, ABHD16B, ACER2, NFU1, CNPPD1, KPNA4, CAPN5, INTS12, FRMD3, BBIP1, MSRB3,
COX7B, P2RY6, OCRL, NEGR1, CCNG2, CBX8, ORMDL3, STRN4, XPO4, SETBP1, EYA4, PPARGC1B, ISX, HEPACAM, CYRIA, SP1, FUBP1, TNRC18, ZDHHC9, PREX1, ICAM1, SLC35H1, IDE, FLNC, FZD4,
XRCC5, RETREG2, KCNK1, NPAS3, OCIAD2, ZZZ3, NKX2-2, NAPB, WDR41, BSN, PPM1A, PAIP2B, EIF4EBP2, KLK10, KMT2E, DDX52, CLCN6, PHF21A, DLD, UBE2O, MTF2, KIFC3, HAT1, ZSWIM5, RNF19B,
AL161915.1, ING2, ST8SIA4, MTDH, TMEM201, ORAI1, RAB3C, SEPTIN11, ZNF292, CRB3, CPSF6, MYBL1, SLC6A1, TTBK2, AKT2, BMPR2, LPP, ARRB1, RRM2B, SPPL3, HS2ST1, CABCOCO1, TNS4, TBX6, DUSP7,
ADGRG3, SRPK2, AXIN1, BEND3, SPICE1, ZNF24, SEMA3D, NOVA2, CNOT6L, RALGPS2, SARM1, SLC30A2, PKIG, YME1L1, FOXP1, PDGFRA, RUNX1T1, MINAR1, FGF10, PARP8, TFEB, SPSB4, AZIN1, KMT2A, SEC16B,
FAM53C, FIGN, CSRNP3, DLGAP2, UBASH3B, NPEPPS, GJA9, FGFR1, ADAM11, GARRE1, PANK2, CHUK, CELF2, ULK2, SHE, CCDC117, PDE10A, ZNF324, MTHFD1L, TRMT6, CXCR5, EIF4E, NOL4L, ANKRD28, ARHGAP21,
PPP1R9A, ADGRG1, PDE4D, SETD5, ZNF341, DMTN, MACF1, ARID1A, KCMF1, UBE2E3, TMEM33, CEP135, KLHL9, NOX5, KCTD16, LSAMP, AKAP5, GRSF1, NETO1, LIN7A, ZNF516, KAT2A, CADM1, TXK, VANGL2,
OSGIN2, DIP2A, LRRC28, TMEM87B, PLCB1, GABRR2, RNF145, STAU2, BNC2, MMP16, VPS13B, USP49, PCDH1, GOLPH3L, REEP1, KMT2D, TCF12, MSI2, DPY19L1, CACNA1I, DTX3L, G3BP1, PIP4K2B, PSMB5, EDNRB,
ABCD2, CTCF, OSER1, PIWIL2, G6PC3, GPRIN3, MED29, USP13, WNT10B, C11orf48, ZNF19, NR2F2, HARBI1, CAPZB, LAMC1, IGFBPL1, ITGA1, ADPRHL1, SUSD6, PAK3, CAMK2N1, UPF1, GABRE, DOK1, SNX9,
PRKAA2, CACNA2D2, LARP4, SV2A
